positive regulation of B cell differentiation
Rattus norvegicus, Gene Ontology annotations

Any process that activates or increases the frequency, rate or extent of B cell differentiation.

Identifier: GO:0045579
Synonyms: positive regulation of B lymphocyte differentiation; positive regulation of B-cell differentiation; positive regulation of B-lymphocyte differentiation; up regulation of B cell differentiation; up-regulation of B cell differentiation; upregulation of B cell differentiation
Parent terms: is a regulation of B cell differentiation; is a positive regulation of lymphocyte differentiation; is a positive regulation of B cell activation
Regulates: positively regulates B cell differentiation
Child terms with annotated genes: positive regulation of plasma cell differentiation (4)
Aspect: biological process
Evidence codes: IBA biological aspect of ancestor; IEA electronic annotation; ISO sequence orthology; ISS sequence or structural similarity

Genes annotated directly (9):
- Atp11c (ATPase phospholipid transporting 11C): involved in, ISO
- Cd27 (CD27 molecule): involved in, IEA
- Inpp5d (inositol polyphosphate-5-phosphatase D): acts upstream of or within, ISO | involved in, IBA
- Mmp14 (matrix metallopeptidase 14): involved in, ISS; IEA; ISO
- Nckap1l (NCK associated protein 1 like): involved in, ISO
- Pcid2 (PCI domain containing 2): involved in, ISO
- Spi1 (Spi-1 proto-oncogene): involved in, ISS; IEA; ISO
- Syk (spleen associated tyrosine kinase): acts upstream of or within, ISO | involved in, ISO
- Xbp1 (X-box binding protein 1): involved in, ISS; ISO

Genes annotated directly: acts upstream of or within, ISO (7):
- Stat5a (signal transducer and activator of transcription 5A)
- Prdm1 (PR/SET domain 1)
- Il7 (interleukin 7)
- Stat5b (signal transducer and activator of transcription 5B)
- Il2rg (interleukin 2 receptor subunit gamma)
- Bad (BCL2-associated agonist of cell death)
- Ppp2r3c (protein phosphatase 2, regulatory subunit B'', gamma)

Shown not to apply (1):
- Prdm1 : acts upstream of or within, ISO

Further genes annotated to more specific terms (3):
Ddrgk1, Il10, Il2
